# parenti-mignot neurodevelopmental syndrome

Organism: Homo sapiens
Source: GenCC gene-disease validity submissions

Genes (1):
- CHD5 (chromodomain helicase DNA binding protein 5): strong (autosomal dominant, Ambry Genetics); strong (autosomal dominant, Labcorp Genetics (formerly Invitae)) PMID:33944996; limited (autosomal dominant, G2P) PMID:33944996

Identifier: MONDO:0859249
